Organism: Homo sapiens
Source: Enrichr library Rummagene signatures
Set type: gene sets mined from supplementary tables of open-access papers
Resource: https://rummagene.com/

Labelled down (139):
ADAM8, AEBP1, BLM, BMAL2, BMP4, BNC1, BRCA1, CARD11, CENPA, CHD3, CITED4, CREB5, DEK, DEPDC1, DEPDC1B, DEPDC7, DLX1, DNA2, DNMT1, E2F1, E2F8, EIF2AK2, EIF2AK4, ELK3, EME1,
ENO1, ETS1, ETV1, ETV4, EXO1, FANCA, FANCD2, FEN1, FLNA, FOSL1, FOXD1, FOXM1, FOXP1, FUBP1, FUS, GAS6, GEN1, GLA, HCFC1, HDAC1, HELZ2, HIVEP3, HMGA2, HMGB1, HMGB3,
HNRNPD, HNRNPL, IKZF2, IRF7, IRF9, ITGB3BP, KIF15, KLF10, KNTC1, LIG1, LZTS1, MACC1, MECOM, MED15, MIS18BP1, MSANTD3, MYBL1, MYBL2, NDC80, NFE2L3, NFKB2, NRG1, NRK, PARP1, PARP12,
PBX3, PCNA, PHF19, PLEK2, PLXNA1, PML, POLA1, POLQ, PRDM8, PRIM2, PRKCQ, PTTG1, PTTG2, PTTG3P, RAD51, RBL1, RECQL, RELB, RFX5, RIGI, SETBP1, SFPQ, SLC39A10, SMAD3, SMARCA1,
SNAI2, SOX4, SOX9, SP100, SP110, SPHK1, SSH1, SSH2, STAT1, SUV39H1, SUV39H2, TBX3, TCEAL7, TCF19, TEAD1, TEAD2, TFDP1, TFDP3, TIPARP, TNF, TNFAIP3, TONSL, TOP2A, TOP2B, TRIM14,
TRIM21, UHRF1, UHRF2, UNG, WDHD1, WNT5A, WWTR1, ZC3H7B, ZHX3, ZNF318, ZNF365, ZNF367, ZNF618, ZNF704

Set: PMC6719800-NIHMS1538149-supplement-2.xlsx-O NHEK DIFF DOWN TFs-GeneName
Study: PMC6719800
